Organism: Homo sapiens
Source: ChEA3 tissue library, hematopoietic
Content: genes co-expressed with the factor in samples of this tissue

Co-expressed genes (300):
RP11-618P13.1, DNAAF9, TRBV5-6, NWD1, TNFSF14, ZNF969P, HECW1, BECN1, DYDC1, VDAC1P9, DIRC3, ABCB9, AC009238.6, DGKQ, CERS3, ALG1L11P, NRN1, OR2A3P, CYP46A4P, KRTAP20-3, RP11-323K10.1, CTD-2593A12.2, CPT1C, RP11-170L3.2, ZNRF2P3,
RP11-307N16.7, MSANTD2P1, OR4M1, POM121L12, RP11-517B11.6, SSU72L3, RP11-697E23.1, RP3-450M14.1, RP11-655M14.14, ZCCHC13, RPS17P13, RP11-737F10.1, RP11-299A16.1, OR4A49P, WTIP, MAGI2, MIPEPP2, RP3-382I10.3, PSMC1P11, SIGLEC8, PIGM, RP11-646I6.3, AC009161.1, ACSBG2, AL662852.1,
AL929561.1, BX248413.1, CR388407.1, CR547123.1, CR933783.1, RP11-100G15.10, ZNF713, RNGTTP1, RP11-19G24.2, TRIM53AP, TRBJ1-1, SAA4, NDUFC1, EFCAB6, SEPTIN14P1, TRAV18, APOOP3, WARS2P1, CREG2, RP11-144O23.22, RP3-389A20.5, ADH7, DBIL5P2, HSFY1P1, CFAP69,
MAGEB6, FAM153B, SGIP1, ERVV-2, RP11-313I2.13, MTND4P27, FBXO48, RP11-1109M24.12, CCL4, RP11-144C9.1, TLR10, MTCO1P25, PIGR, AC007875.2, FCRL2, RP4-725K1.1, OR1AB1P, IFT22, KRT126P, TUBE1, PLCD4, PCDHB1, RP4-614C10.4, RP11-606P2.1, APOBEC3F,
P3H4, TMEM236, MIA3, AC104389.31, SAMD5, USP37, ZIM2, ABHD6, LASP1NB, RP11-91P24.1, SLC47A1, TCEAL1, DUSP2, OR4D5, CTD-2021A8.3, RHBG, AL121578.7, ZNF382, OR9A3P, SCN3B, CH17-140K24.8, RP11-12A20.7, SETMAR, CASKIN2, MCF2L2,
RP11-617J18.1, TMEM231, WFDC13, SLC44A3-AS1, DDX59, OR2AQ1P, HES2, R3HCC1L, CEP41, POMT2, UGT8, RP11-407P15.1, SLC35E3, TIPE3, IGKV3OR2-5, MRPS31P2, H3P41, HAMP, RP11-170N16.1, VDAC2P2, CLCN2, BPIFB2, CA5A, ADGRF1, KANSL1,
WNT9B, KCNJ5, SPATA32, OTUD6A, LRRC36, PTPN3, SERPINA10, AC130360.8, ARHGAP22, ZKSCAN7, EIF1P3, CLEC17A, PRR19, HNRNPA1P3, KRTAP22-1, DENND2A, RP11-169D4.4, RP11-473E1.1, RP11-609L23.3, BCAS4, RP11-101E19.8, RP11-164O23.5, RP11-413E6.2, SMKR1, RP11-345P4.11,
LL22NC03-48A11.14, ZNF69, SERF1AP1, C10orf95, PRKN, RPL12P45, SPAG4, FCRL5, RP11-317M22.1, MLF1, RGS13, PCDHB9, HCAR1, RBM22P2, MTATP6P30, RP11-453D16.1, AC010468.3, MARK2P17, OR7E99P, VDAC1P12, RP11-17M15.4, YWHAQP5, TMEM98, KIR3DX1, HSPD1P6,
AFM, FER1L4, ZNF483, RP11-30P21.2, ARK2C, NPAP1, SEMA4F, AL365202.1, GGT5, GS1-309P15.3, GAPDHP34, ACP7, SCRG1, CHDH, AC068287.1, EFCAB3, CFAP68, RP11-56P9.4, OR9K2, RP11-68E19.1, STX8, TRAV32, RP3-336K20__B.2, RPP14, SYCP2L,
H3P26, OR51A6P, IKZF3, ARHGEF4, EXD1, KCNA7, ARPIN, CLDN18, RP1-305G21.1, CTD-2179L22.1, GS1-466O4.2, ZNF556, RP11-478H13.4, HHLA1, RBMY1J, RP11-163O19.16, APBA3, RP11-346C16.2, CHST6, TSPAN10, PLXNA3, OR13I1P, ZNF552, WIPF2, XXYAC-YR12DB5.1,
FTH1P9, AKR1B15, PDCL2P2, KCNH6, RAB2B, TMEM134, SERTAD4BP, NPFFR1, BPIFB6, AC009965.1, OR4K15, DNM1P51, MYO15A, RP11-522B15.1, TBC1D12, INMT, DNAAF4, KRTAP19-10P, AP000438.4, KRT18P59, KLHL33, ADAMTS4, RPL21P135, FAAP24, CLUHP4,
SHISA2, TRAV9-1, TMEM45A, IGFL1P1, RP4-591B8.2, FAM9B, OR2AM1P, SPDYE14, ZNF626, AC012454.4, CMSS1, XCL2, AC116050.1, AC105339.1, TSSK1B, GHR, ELOCP33, PCDHA9, RILPL1, CTD-2245F17.3, RGR, MAGIX, RP4-612C19.1, ZNF646P1, PTK6

Transcription factor: ZNF860 (zinc finger protein 860)
